Myf6 (myogenic factor 6)
Mus musculus, TFLink, small- and large-scale evidence

Targets (8):
- Ampd1 (adenosine monophosphate deaminase 1)
- Ccnd3 (cyclin D3)
- Cdkn1a (cyclin dependent kinase inhibitor 1A)
- Des (desmin)
- Myog (myogenin)
- Rb1 (RB transcriptional corepressor 1)
- Reck (reversion-inducing-cysteine-rich protein with kazal motifs)
- Trp73 (transformation related protein 73)
